microRNA set: tRNA re-export from nucleus (GO:0071528)
Species: Mus musculus
Database: miEAA, GO Annotations indirect mature

microRNAs (1):
mmu-miR-297a-5p
